microRNA: mmu-miR-1958
Species: Mus musculus
Database: DIANA-TarBase v9

Targets supported by HITS-CLIP (6):
Apc, Edem1, Mrpl52, Nfkbia, Nt5e, Spdl1
